Organism: Homo sapiens
Source: Harmonizome dataset GeneRIF Biological Term Annotations
Set type: biological term
Association: gene-biological term associations from literature-supported statements describing functions of genes
Measurement: association by literature curation

Genes (12):
- TXNIP (thioredoxin interacting protein)
- CAT (catalase)
- SLC22A2 (solute carrier family 22 member 2)
- NFE2L2 (NFE2 like bZIP transcription factor 2)
- SLC47A1 (solute carrier family 47 member 1)
- GSTA4 (glutathione S-transferase alpha 4)
- IL6 (interleukin 6)
- PARK7 (Parkinsonism associated deglycase)
- NFKB1 (nuclear factor kappa B subunit 1)
- CXCL8 (C-X-C motif chemokine ligand 8)
- SOD1 (superoxide dismutase 1)
- ATG5 (autophagy related 5)

Set: paraquat
An organic cation that consists of 4,4'-bipyridine bearing two N-methyl substituents loctated at the 1- and 1'-positions. (Chemical Entities of Biological Interest Ontology, CHEBI_34905)
